Organism: Gallus gallus
Source: Gene Ontology annotations
Aspect: biological process
Evidence codes: IEA electronic annotation

Genes annotated directly (1):
- C3AR1 (complement C3a receptor 1): involved in, IEA

GO term: complement component C5a signaling pathway
A G protein-coupled receptor signaling pathway initiated by a C5a component of the complement pathway binding to a complement receptor, and ending with regulation of a downstream cellular process. C5a is a peptide derived from the C5 complement factor.
Identifier: GO:0038178
Synonyms: complement component C5a-induced signaling pathway
Parent terms: is a complement receptor mediated signaling pathway; is a G protein-coupled receptor signaling pathway
